Phenotype: acute pancreas inflammation
Species: Mus musculus
Database: Mouse Genome Informatics, Mammalian Phenotype annotations of single-gene genotypes
Description: early and often transient reaction of the microcirculation, characterized by movement of fluid and leukocytes from the blood into the pancreas; initiated by injury, infection, or local immune response
Identifier: MP:0003340
Parent terms: is a pancreas inflammation; is a abnormal acute inflammation

Genes whose perturbation gives this phenotype (2):
- Cftr (CF transmembrane conductance regulator): Cftr<tm1Bay>/Cftr<tm1Bay> PMID:7505691
- Prss3b (serine protease 3B): Prss3b<tm1.1Satom>/Prss3b<+> PMID:30487519
